Organism: Danio rerio
Source: ZFIN single-gene phenotypes, by affected structure or process
Aspect: biological process

Genes whose perturbation gives this phenotype (2):
- add3a (adducin 3 (gamma) a): (decreased occurrence) TL + MO2-add3a + MO3-add3a ZDB-PUB-160816-1
- grna (granulin a): (disrupted) WT + MO5-grna + MO6-grna ZDB-PUB-101027-24

Phenotype: liver morphogenesis
The process in which the anatomical structures of the liver are generated and organized.
Identifier: GO:0072576
Parent terms: is a gland morphogenesis; part of liver development
